skeletal muscle fiber development
Sus scrofa, Gene Ontology annotations

The process whose specific outcome is the progression of the skeletal muscle fiber over time, from its formation to the mature structure. Muscle fibers are formed by the maturation of myotubes. They can be classed as slow, intermediate/fast or fast.

Identifier: GO:0048741
Synonyms: skeletal muscle fibre development; skeletal myofiber development; skeletal myofibre development
Parent terms: is a myotube cell development; part of skeletal muscle tissue development
Child terms with annotated genes: neuromuscular junction development, skeletal muscle fiber (1)
Aspect: biological process
Evidence codes: IBA biological aspect of ancestor; IEA electronic annotation; ISS sequence or structural similarity

Genes annotated directly (9):
- MYORG (myogenesis regulating glycosidase): involved in, IBA; IEA
- KLHL40 (kelch like family member 40): involved in, IBA; IEA
- CAV2 (caveolin 2): involved in, ISS
- RYR1 (ryanodine receptor 1): involved in, IEA; ISS
- FRMD4B (FERM domain containing 4B): involved in, IEA
- ACTA1 (actin alpha 1, skeletal muscle): involved in, ISS
- COL6A1 (collagen type VI alpha 1 chain): involved in, IBA
- PPP3CB (protein phosphatase 3 catalytic subunit beta): involved in, IEA
- SELENON (selenoprotein N): involved in, IBA

Further genes annotated to more specific terms (1):
CNTNAP1
